Organism: Homo sapiens
Source: Enrichr library lncHUB lncRNA Co-Expression
Set type: genes whose expression correlates most with the named gene across public RNA-seq samples
Resource: https://amp.pharm.mssm.edu/lnchub/

Genes (100):
AFF2, ARL17B, ARMH1, ARRDC5, ASB18, C20orf203, CATSPER4, CBLL2, CD160, CDC7, CEP78, CLEC11A, CMTM1, CPA3, CRX, CST7, CST8, CTSW, CYLC2, DAND5, DAOA, DEFB105A, DEFB118, DEPDC4, DKKL1,
ELANE, EPX, EXD1, EXOSC9, EZH2, FAM216A, FAM221B, FANCA, FBXO43, GFI1, GJD4, GLT6D1, GOLGA6A, GOLGA6B, GOLGA6C, GOLGA6D, GOLGA8F, GOLGA8G, GSTT4, IL23R, KCNJ14, KIR3DX1, LMNB1, LPAR4, LRRC37B,
LYPD4, MPO, MS4A3, NCR1, NFILZ, NTNG2, OR10K1, OR2B3, OR4K2, OR5A1, OR5AP2, OR5W2, OR6S1, OR9Q1, P2RY8, PCDHB1, PEAK3, PLPPR3, PPP5D1P, PROP1, PRSS37, PRSS57, RAB44, RAD54L, RBMX2,
REXO5, RFX8, SCLT1, SEC14L3, SHOX, SKIDA1, SLC19A4P, SLC35G3, SLC35G4, SLC35G5, SPATA3, STAB1, SYCE2, TAAR5, TEX54, TMEM225, TMEM271, TRIM75, TYMS, UBE3D, UHRF1, VSTM1, WDR76, ZIM3, ZNF26

Set: LMNB1-DT
